Organism: Drosophila melanogaster
Source: Gene Ontology annotations
Aspect: cellular component
Evidence codes: IBA biological aspect of ancestor; IDA direct assay; IEA electronic annotation

Genes annotated directly (2):
- Ku80: part of, IEA; IBA
- Irbp (Inverted repeat-binding protein): part of, IDA PMID:8157678; IEA; IBA

GO term: Ku70:Ku80 complex
Heterodimeric protein complex composed of a 70 kDa and a 80 kDa subunit, binds DNA through a channel formed by the heterodimer. Functions in DNA double stranded break repair, chromosome maintenance, transcription regulation, V(D)J recombination, and activation of DNA-PK.
Identifier: GO:0043564
Synonyms: Ku70:Ku80 heterodimer
Parent terms: is a nuclear protein-containing complex
